Set: xrn1
Organism: Homo sapiens
Source: Harmonizome dataset GeneRIF Biological Term Annotations
Set type: biological term
Association: gene-biological term associations from literature-supported statements describing functions of genes
Measurement: association by literature curation
5'-3' exoribonuclease 1. This gene encodes a member of the 5'-3' exonuclease family. The encoded protein may be involved in replication-dependent histone mRNA degradation, and interacts directly with the enhancer of mRNA-decapping protein 4. In addition to mRNA metabolism, a similar protein in yeast has been implicated in a variety of nuclear and cytoplasmic functions, including homologous recombination, meiosis, telomere maintenance, and microtubule assembly. Mutations in this gene are associated with osteosarcoma, suggesting that the encoded protein may also play a role in bone formation. Alternative splicing results in multiple transcript variants. [provided by RefSeq, Sep 2013] (NCBI Entrez Gene Database, 54464)

Genes (14):
- BIRC3 (baculoviral IAP repeat containing 3)
- DCP1A (decapping mRNA 1A)
- DCP2 (decapping mRNA 2)
- EDC4 (enhancer of mRNA decapping 4)
- LSM1 (LSM1 homolog, mRNA degradation associated)
- LSM2 (LSM2 homolog, U6 small nuclear RNA and mRNA degradation associated)
- LSM3 (LSM3 homolog, U6 small nuclear RNA and mRNA degradation associated)
- LSM4 (LSM4 homolog, U6 small nuclear RNA and mRNA degradation associated)
- LSM5 (LSM5 homolog, U6 small nuclear RNA and mRNA degradation associated)
- LSM6 (LSM6 homolog, U6 small nuclear RNA and mRNA degradation associated)
- LSM7 (LSM7 homolog, U6 small nuclear RNA and mRNA degradation associated)
- MIR122 (microRNA 122)
- XRN1 (5'-3' exoribonuclease 1)
- ZFP36 (ZFP36 zinc finger CCCH-type)
